microRNA set: PI3K Cascade
Species: Homo sapiens
Database: miEAA, miRPathDB Reactome mature

microRNAs (15):
- hsa-miR-126-3p
- hsa-miR-140-5p
- hsa-miR-152-3p
- hsa-miR-200b-3p
- hsa-miR-200c-3p
- hsa-miR-218-1-3p
- hsa-miR-302a-5p
- hsa-miR-376c-3p
- hsa-miR-429
- hsa-miR-433-3p
- hsa-miR-4643
- hsa-miR-503-5p
- hsa-miR-548b-3p
- hsa-miR-6826-5p
- hsa-miR-7109-3p
